Gene set: MP:0011380 enlarged brain ventricles
Species: Mus musculus
Database: Enrichr library MGI Mammalian Phenotype 2017
Set type: genes associated with a phenotype

Genes (42):
Aga, Anp32b, Atf2, Atp6ap1, Basp1, Ccno, Cdk5rap2, Chn1, Col18a1, Col4a1, Dnaaf2, Dscam, Efhc1, Eml1, Fgfrl1, Gldc, Hfe, Hydin, Ift172, Itgb8, Kidins220, Kif2a, L1cam, Luzp1, Lztfl1,
Mapk8ip3, Marcksl1, Nfib, Otc, Pafah1b1, Patz1, Pcnt, Plxnb2, Prnp, Pros1, Rps7, Scn8a, Srgap3, Tmco1, Tubb2b, Ulk4, Vac14
